# purine-containing compound biosynthetic process (GO:0072522)

Organism: Saccharomyces cerevisiae
Source: YeastEnrichr library GO Biological Process 2018
Set type: genes annotated to a Gene Ontology biological process

Genes (20):
PRS3, ADE16, PRS2, PHO2, SER1, AAH1, ADE3, MTD1, ADE2, PRS5, ADE17, ADE6, ADE1, ADE5, ADE13, ADE8, MIS1, PRS4, PRS1, ADE12
